Organism: Bos taurus
Source: Gene Ontology annotations
Aspect: cellular component
Evidence codes: IBA biological aspect of ancestor; IEA electronic annotation; ISS sequence or structural similarity

Genes annotated directly (8):
- ECRG4 (ECRG4 augurin precursor): located in, ISS (part of pancreatic endocrine cell) PMID:17284679
- RAP1A (RAP1A, member of RAS oncogene family): is active in, IEA
- RAP1B (RAP1B, member of RAS oncogene family): is active in, IEA
- SCG2 (secretogranin II): located in, IEA
- SPX (spexin hormone): located in, IEA; ISS (part of pancreatic endocrine cell) PMID:17284679
- SYT1 (synaptotagmin 1): is active in, IBA
- SYT8 (synaptotagmin 8): is active in, IBA
- VPS13A (vacuolar protein sorting 13 homolog A): located in, IEA

Further genes annotated to more specific terms (15):
DVL1, CACNA2D1, ADRB2, OPRD1, NPY, PDYN, P2RX2, IGF1, PLCB2, GNAI2, CHGA, AQP1, PENK, STXBP5L, ADRB1

GO term: dense core granule
Electron-dense organelle with a granular internal matrix; contains proteins destined to be secreted.
Identifier: GO:0031045
Synonyms: dense core vesicle
Parent terms: is a secretory granule
Child terms with annotated genes: dense core granule membrane (1); dense core granule lumen (4); neuronal dense core vesicle (16)
